Organism: Gallus gallus
Source: Gene Ontology annotations
Aspect: molecular function
Evidence codes: IEA electronic annotation

Genes annotated directly (3):
- A0A8V0YSP1: enables, IEA
- EPHX2 (epoxide hydrolase 2): enables, IEA
- PLPP1 (phospholipid phosphatase 1): enables, IEA

GO term: lysophosphatidic acid phosphatase activity
Catalysis of the reaction: lysophosphatidic acid + H2O = phosphate + monoacylglycerol.
Identifier: GO:0052642
Synonyms: 1-acyl-sn-glycerol 3-phosphatase activity; 2-lysophosphatidate phosphatase activity; LPA phosphatase activity; lysophosphatidate phosphatase activity
Parent terms: is a phosphatase activity
